Transcription factor: HOXD4 (homeobox D4)
Species: Homo sapiens
Database: ChEA3 tissue library, adipose
Content: genes co-expressed with the factor in samples of this tissue

Co-expressed genes (300):
AC009336.19, HOXB3, INO80E, ZNF251, FAM156A, KAT2A, CCNL2, STX16, SUN1, RGL2, AC255361.1, MTMR9LP, RAPGEF3, BTNL9, ZNF862, ALS2CL, NXF1, NOTCH4, GDPD3, JMJD7-PLA2G4B, PLD2, SH2B1, CPSF7, FAM229A, TRIP10,
PILRB, ACIN1, CSAD, RP11-927P21.5, OR2S1P, TTLL3, LCAT, ARAP3, RP11-864I4.1, HECTD3, NEIL1, PLA2G6, SCARF1, CDH5, RP4-800G7.2, PAN2, CAPN11, ESAM, MLLT6, KHNYN, PNPLA7, RBM6, TINAGL1, ADCY6, CENPT,
ADCY4, ENGASE, CLK2, CHKB, APBB3, PLCG1, IKBKB, GABBR1, CBX7, EZH1, UBA7, FAM193B, POU6F1, ARHGEF15, NLRP1, TTC31, LENG8, GPIHBP1, VIPR1, DIPK2B, MYO15B, RP13-104F24.1, DCST2, NSUN5P1, RP11-22B23.1,
GABRE, MAN2A2, CTDSP2, CTD-2224J9.8, PKN3, PML, TAF1C, MMRN2, TNN, TUBG2, PHC1, LIMS2, GIGYF1, SF1, INTS3, APOL3, CD300LG, WASH2P, TMEM74B, LGI4, HDAC7, SEC31B, RGS11, SNRNP70, MAN2C1,
LMBR1L, GAPDHP32, CRYGS, MT-ND2, CDK10, SEPTIN4, TMEM109, TDRD10, AKAP17A, SLC25A27, ZNF783, ACCS, GOLGA8A, XAF1, ANKRD29, STAT6, EFNA1, PCDHB15, MT-CO1, ARRDC2, HSF4, C15orf62, PRPF3, NRBP2, DDX42,
PKP1, ECHDC2, TNFRSF14, RALGDS, IRF9, SLC25A28, CDK9, PRSS42P, ECE1, HOXC4, AHSA2P, CA4, STAG3L5P, CRTC2, TSPAN15, HSPB6, NPIPB3, TRARG1, ABLIM3, FRS3, SH3GL1P3, EGFL8, ADGRF5, ARGLU1, MUM1,
MEOX1, RSRP1, KHDC4, SAP30L, GORASP1, TBCD, BTN2A3P, PHF1, GJA4, MCF2L, MSANTD2, PDE2A, LY6G5B, WASH6P, TAP2, PTPN18, FOXO4, MT-ATP6, PLVAP, CD40, ABTB1, FHIP1B, MAPK3, SH2D3C, EPOR,
MBD6, HLA-E, PDGFB, HSPA12B, ROBO4, MT-ND4, NEURL1B, TBC1D17, USP21, COG1, HIP1R, RASL12, UBAP1L, CCM2L, IFFO1, GPRC5B, LPCAT4, SOD3, USHBP1, RASIP1, TIE1, RP11-311P8.2, GSDMB, VIP, TNS2,
ZNF83, MBD1, AC006449.1, AC006449.2, YBX2, PRKD2, RXRB, PRR14, ZNF76, CDK5RAP3, PIGG, ENTREP1, KLF8, CTDSP1, GIPC3, NEK3, HCG4P11, BCL6, GIMAP8, SIN3B, FGFR1, SCN4B, VEGFB, GDPD5, SOX13,
GATAD1, PABPN1, DPY19L2, CPNE2, SPNS2, SRRT, ASXL1, TMEM204, PBX2, CTNND1, CTB-167G5.7, HDAC6, ASLP1, ADGRG1, CLEC14A, RP4-635E18.9, IL3RA, COX4I2, RP11-278C7.1, ANKRD10, TNFSF10, COLQ, NDRG2, VARS2, HOOK2,
TSSK3, SLC35E2B, GIMAP6, POPDC2, BGLAP, PXN, BTN2A1, BCAM, FLOT1, TMEM44, AIF1L, SH3GLB2, EXOC3L1, ERCC3, MCAM, ARHGAP27, EML3, ARHGEF7, ITPRIPL1, TNFSF12, RP11-521C10.1, C6orf141, TNIP1, ANO1, PEAR1,
AQP7, ARHGAP33, HERC2P2, USF2, FRMD1, DPY19L2P1, HP1BP3, GRK5, NPIPA1, HIP1, SHFL, DENND4B, PDCL3P4, TSPAN18, MSL1, ZMIZ2, FAAH, CPLX1, MT-ND6, DAPK2, CTIF, INHBB, CCL14, ACBD4, DEFB124
